Organism: Homo sapiens
Source: Gene Ontology annotations
Aspect: biological process
Evidence codes: IDA direct assay

Genes annotated directly (3):
- HLA-A (major histocompatibility complex, class I, A): involved in, IDA PMID:1402688; IDA PMID:17189421; IDA PMID:20364150
- TRA (T cell receptor alpha locus): involved in, IDA PMID:31959982
- TRB (T cell receptor beta locus): involved in, IDA PMID:31959982

GO term: T cell mediated cytotoxicity directed against tumor cell target
The directed killing of a tumor cell by a T cell through the release of granules containing cytotoxic mediators or through the engagement of death receptors.
Identifier: GO:0002419
Synonyms: T lymphocyte mediated cytotoxicity directed against tumor cell target; T-cell mediated cytotoxicity directed against tumor cell target; T-lymphocyte mediated cytotoxicity directed against tumor cell target
Parent terms: is a T cell mediated cytotoxicity; is a T cell mediated immune response to tumor cell
